Organism: Bos taurus
Source: Gene Ontology annotations
Aspect: molecular function
Evidence codes: IEA electronic annotation

Genes annotated directly: enables, IEA (4):
SCN7A, TMEM63A, TMEM63B, TMEM63C

GO term: osmolarity-sensing monoatomic cation channel activity
Enables the transmembrane transfer of a monoatomic cation by a channel that opens when a change in the osmolarity occurs in the extracellular space of the cell in which the cation channel resides.
Identifier: GO:1990760
Parent terms: is a osmosensor activity; is a monoatomic cation channel activity; is a gated channel activity
